GO term: response to bile acid
Species: Mus musculus
Database: Gene Ontology annotations
Description: Any process that results in a change in state or activity of a cell or an organism (in terms of movement, secretion, enzyme production, gene expression, etc.) as a result of a bile acid stimulus.
Identifier: GO:1903412
Parent terms: is a response to lipid; is a response to oxygen-containing compound
Child terms with annotated genes: cellular response to bile acid (5)
Aspect: biological process
Evidence codes: IEA electronic annotation; ISO sequence orthology; ISS sequence or structural similarity

Genes annotated directly (2):
- Alas1 (aminolevulinic acid synthase 1): involved in, ISS; IEA; ISO
- Vdr (vitamin D (1,25-dihydroxyvitamin D3) receptor): involved in, IEA; ISO

Further genes annotated to more specific terms (5):
Dgkq Gpbar1 Nr1h4 Kcnmb1 Abcb4
